Organism: Homo sapiens
Source: Harmonizome dataset GeneRIF Biological Term Annotations
Set type: biological term
Association: gene-biological term associations from literature-supported statements describing functions of genes
Measurement: association by literature curation

Genes (308):
ABCA4, ABCG8, ACACA, ACE, ACHE, ACP3, ACVRL1, ADIPOQ, ADM, ADRB2, AFF2, AGPAT2, AGR2, ALB, ALOX5, ANO10, APEX1, APOA5, APOD, APOE, ARHGEF5, ATP2B3, BAX, BDNF, BIRC2,
BMP7, BRCA1, C1QA, C1QB, C1QC, C3, C4A, C4B, C5, C9, CAMP, CCL2, CD14, CD1C, CD24, CD274, CD36, CD40LG, CD63, CD83, CDH1, CDH5, CEACAM5, CFH, CLC,
CLCN4, CLEC4C, CLEC7A, CLOCK, CNTNAP2, COL4A1, COL4A2, CPB2, CR1, CRY2, CRYBA2, CTSC, CTSS, CXCL10, CXCL8, CXCR4, CYP1B1, CYP21A2, CYP26B1, CYP2A6, CYP2D6, DDR2, DDX3X, DGKE, DHDDS,
DMBT1, DNAH5, DRD2, DRD4, DRD5, DST, EDA, EGFR, ERAP1, ERBB2, ERG, ESR1, ESR2, F11, F12, F13A1, F2, F2R, F2RL3, F3, F5, F7, F8, FADS1, FADS2,
FBP1, FCGR2A, FCGR3A, FCN3, FGB, FGF18, FGF21, FGF23, FGFR1, FH, FLNA, GABRE, GATA4, GDF5, GHRL, GHSR, GJB1, GJB2, GLO1, GNRHR, GP6, GRHL3, GRIK2, GRN, GSK3B,
GSTM1, GSTP1, GSTT1, GZMB, H4C16, HAMP, HBA1, HBE1, HCN4, HIF1A, HLA-DRB1, HNF1B, HRH2, HRH4, HSP90B1, HTRA1, ICOS, IFI27, IFNG, IGHA1, IL10, IL12B, IL18, IL1A, IL1B,
IL1RN, IL2RA, IL3RA, IL6, IL7R, ITGAM, ITGAV, ITGAX, ITGB3, KCNC1, KCNC2, KCNC4, KCNH5, KCNQ1, KEL, KLK4, LEP, LEPR, LRP4, LRRK2, LTBP2, LY96, MAOA, MAPK14, MAPT,
MCAM, MEN1, MIR1260A, MIR146A, MIR155, MIR186, MIR21, MIR223, MIR26A1, MIR328, MIR335, MIR3651, MIR494, MIR576, MIR628, MIR664A, MITF, MMP13, MMP9, MPO, MPST, MTHFR, MUC16, MX1, MYOC,
MYP3, NAIP, NECTIN1, NEK2, NEWENTRY, NF1, NFKB1, NOS3, NOTCH3, NOX4, NPAS2, NPPB, NPY, NUP98, ODC1, OLIG2, OTC, OTX2, OXTR, PAX3, PCNA, PDP1, PDPN, PECAM1, PER1,
PER2, PGC, PGR, PHOX2B, PI3, PJVK, PLAT, PLEK2, PLG, PLIN2, POU4F3, PQBP1, PTGER3, PTGER4, PTGS2, PTH, RAG1, RB1, RELN, RORA, RPL22, RPSA, RTN2, RUBCN, RYR2,
S100A9, SACS, SALL4, SCD, SCN1A, SCN5A, SERPINA1, SERPINE1, SH2D1A, SHMT1, SIRT1, SLC22A5, SLC25A22, SLC2A4, SNCA, SOCS3, SOD1, SOD2, SOD3, SORL1, SOST, SPP1, SPTB, SREBF1, SREBF2,
STAR, SYT1, SYT14, TARDBP, TENM1, TFAM, TFF3, TGFBR1, TGM6, THBD, TLN1, TLN2, TLR2, TLR4, TLR7, TMPRSS2, TNF, TNFRSF10D, TNFRSF1A, TOP2A, TP53, TPM1, TSHR, UGT1A1, UNG,
VCL, VCP, VEGFA, VHL, VPS54, VWF, ZEB2, ZFPM2

Gene set: whole
